# nucleoside transport

Organism: Xenopus laevis
Source: Gene Ontology annotations
Aspect: biological process
Evidence codes: IEA electronic annotation

The directed movement of a nucleoside, a nucleobase linked to either beta-D-ribofuranose (ribonucleoside) or 2-deoxy-beta-D-ribofuranose, (a deoxyribonucleotide), into, out of or within a cell, or between cells, by means of some agent such as a transporter or pore.

Genes annotated directly (2):
- slc29a3.L (solute carrier family 29 (equilibrative nucleoside transporter), member 3 L homeolog): acts upstream of or within, IEA
- slc29a3.S (solute carrier family 29 (equilibrative nucleoside transporter), member 3 S homeolog): acts upstream of or within, IEA

Further genes annotated to more specific terms (5):
slc28a3.L slc28a1.L slc29a1.S slc29a1.L slc29a2.L

Identifier: GO:0015858
Parent terms: is a nucleobase-containing compound transport; is a carbohydrate derivative transport
Child terms with annotated genes: nucleoside transmembrane transport (7)
